# PMC3102668-pone.0019774.s020.xls-LT6 Vs LT5-down Regulation-Pig Gene Symbol

Organism: Homo sapiens
Source: Enrichr library Rummagene signatures
Set type: gene sets mined from supplementary tables of open-access papers
Resource: https://rummagene.com/

Labelled down (22):
MYH6, KDR, ATP2B4, CXCL12, CCNB1, MAPK9, CCL4, CLTC, FBN2, SOX18, FSCN1, COL1A2, SEC62, ADAMTS20, SIRT1, CCL4L1, SLC4A2, CCL4L2, ANGPTL6, KLF6, LAMB1, PLOD2

Study: PMC3102668
